serotonin:sodium:chloride symporter activity
Drosophila melanogaster, Gene Ontology annotations

Enables the transfer of a solute or solutes from one side of a membrane to the other according to the reaction: serotonin(out) + Na+(out) + Cl-(out) = serotonin(in) + Na+(in)+ Cl-(in).

Identifier: GO:0005335
Synonyms: serotonin transmembrane transporter activity; sodium/serotonin symporter activity
Parent terms: is a monoamine transmembrane transporter activity; is a sodium:chloride symporter activity
Aspect: molecular function
Evidence codes: IBA biological aspect of ancestor; IDA direct assay; ISS sequence or structural similarity

Genes annotated directly (3):
- prt (portabella): enables, IBA
- SerT (Serotonin transporter): enables, IDA PMID:10404179; IDA PMID:16470720; IBA
- Vmat (Vesicular monoamine transporter): enables, ISS; IBA
